Disease: trichothiodystrophy
Species: Saccharomyces cerevisiae S288C
Database: Alliance of Genome Resources disease annotations
Description: A syndrome characterized by sparse, brittle, sulfur-deficient hair that is easily broken and in more severe cases delayed development, significant intellectual disability, and recurrent infections.
Identifier: DOID:0111866
Synonyms: ichthyosiform erythroderma with hair abnormality and mental and growth retardation; PIBIDS Syndrome; Pollitt syndrome; Trichothiodystrophies; trichothiodystrophy syndrome; trichothiodystrophy syndromes
Parent terms: is a syndrome; is a Skin Abnormalities; is a Genetic Skin Diseases; is a Multiple Abnormalities
Child terms with annotated genes: nonphotosensitive trichothiodystrophy (5); photosensitive trichothiodystrophy (3)
Evidence codes: IEA electronic annotation

Associated genes (2):
- SSL2 (TFIIH/NER complex ATPase/helicase subunit SSL2): implicated via orthology, IEA based on ERCC3 (Hsa)
- TFB5 (TFIIH complex subunit TFB5): implicated via orthology, IEA based on gtf-2H5 (Cel)

Further genes annotated to more specific terms (6):
- ALA1 (alanine--tRNA ligase)
- CWC24 (U2-type spliceosomal complex subunit CWC24)
- MES1 (methionine--tRNA ligase MES1)
- RAD3 (TFIIH/NER complex ATP-dependent 5'-3' DNA helicase subunit RAD3)
- TFA2 (transcription factor TFIIE subunit TFA2)
- THS1 (threonine--tRNA ligase THS1)
